# monoatomic anion:monoatomic cation symporter activity (GO:0015296)

Organism: Mus musculus
Source: miEAA, GO Annotations indirect mature

microRNAs (14):
mmu-miR-1187 mmu-miR-466a-5p mmu-miR-466d-5p mmu-miR-466e-5p mmu-miR-466i-5p mmu-miR-466k mmu-miR-466l-5p mmu-miR-466m-3p mmu-miR-466n-3p mmu-miR-466o-3p mmu-miR-466p-5p mmu-miR-466q mmu-miR-500-3p mmu-miR-501-3p
